Organism: Homo sapiens
Source: Enrichr library GTEx Tissues V8 2023
Set type: genes expressed above or below average in a tissue or tissue sample
Resource: https://gtexportal.org/home/

Up-regulated or higher (100):
ACE, ACE2, ACSL5, ADAMDEC1, ADGRG7, ALPI, AMN, ANKS4B, ANPEP, ANXA13, AOC1, APOBEC1, B3GALT5, BAIAP2L2, BTNL3, BTNL8, C11orf86, C17orf78, CCL21, CCL25, CCR9, CDHR2, CDHR5, CEACAM18, CEACAM20,
CHST5, CLDN15, CPO, CTLA4, DEFA5, DEFA6, DGAT1, DHRS11, DMBT1, DPEP1, ENPEP, EPS8L3, ERICH4, FABP2, FABP6, FAM177B, FCRL2, GBA3, GIMD1, GIP, GUCA2A, HKDC1, HNF4G, IL2, ITLN2,
KCNJ13, MALRD1, MEP1A, MEP1B, MIA2, MOGAT3, MS4A10, MS4A8, MTTP, MUC17, MUC2, MUC3A, MYO1A, MYO7B, MYRFL, NAALADL1, NLRP6, P2RY4, PLCB3, PRAP1, RBP2, REG4, RGS13, SI, SLC10A2,
SLC13A2, SLC15A1, SLC17A8, SLC23A1, SLC28A2, SLC39A4, SLC51B, SLC52A1, SLC5A1, SLC5A9, SLC6A19, SLC7A9, SMIM24, SPINK4, SULT1A2, TAS2R38, TBX10, TM4SF20, TM6SF2, TMEM253, TMIGD1, TMPRSS15, TREH, VIL1, XPNPEP2

Set: Small Intestine - Terminal Ileum Male 60-69
